Set: organic hydroxy compound catabolic process
Species: Homo sapiens
Database: Harmonizome dataset GO Biological Process Annotations 2023
Description: The chemical reactions and pathways resulting in the breakdown of organic hydroxy compound. (Gene Ontology, GO_1901616)
Link: http://amigo.geneontology.org/amigo/term/GO_1901616
Set type: biological process
Association: gene-biological process associations from curated gene annotations
Measurement: association by literature curation

Genes (10):
PDXP HSD17B6 CYP24A1 LCT FGF23 CYP4F2 LDHD CYP3A4 CYP4F12 ADH4
